microtubule nucleator activity
Aspergillus nidulans FGSC A4, Gene Ontology annotations

The action of a molecule that provides a shape mimicking the end of a microtubule to seed the formation of a new microtubule via self-assembly.

Identifier: GO:0140490
Synonyms: microtubule nucleation template activity
Parent terms: is a molecular template activity
Aspect: molecular function
Evidence codes: IBA biological aspect of ancestor

Genes annotated directly (1):
- mipA: enables, IBA
